cellular hyperosmotic salinity response
Escherichia coli K-12, Gene Ontology annotations

Any process that results in a change in state or activity of a cell (in terms of movement, secretion, enzyme production, gene expression, etc.) as a result of detection of, or exposure to, an increase in the concentration of salt (particularly but not exclusively sodium and chloride ions) in the environment.

Identifier: GO:0071475
Synonyms: cellular response to hyperosmotic salt stress
Parent terms: is a hyperosmotic salinity response; is a cellular response to salt stress; is a cellular hyperosmotic response
Aspect: biological process
Evidence codes: IDA direct assay; IMP mutant phenotype

Genes annotated directly (2):
- proQ (RNA chaperone ProQ): involved in, IMP PMID:15476391
- proP (osmolyte:H(+) symporter ProP): involved in, IDA PMID:15476391
